Organism: Homo sapiens
Source: Harmonizome dataset TISSUES Text-mining Tissue Protein Expression Evidence Scores
Set type: tissue
Association: protein-tissue associations from automated text-mining of biomedical literature
Measurement: association by text-mining

Genes (36):
DDTL, BBS2, SST, GCG, INS, GCK, DDT, PPY, PYY, ABCC8, FOXM1, SLC2A2, PKLR, SYCN, NDUFB9, PKM, HADH, ACLY, CPA6, FASN, IGF1, STC1, HK1, ELP1, SLC17A5,
HEXA, SSTR2, UTS2, CPB1, GAL, FRY, AANAT, HSD17B6, UCN, GHSR, CCK

Gene list: brockmann body
Certain teleost fish have large anatomically discrete islet organs called Brockmann bodies (BBs). (BRENDA Tissue and Enzyme Source Ontology, BTO_0003394)
